Disease: cold-induced sweating syndrome 2
Species: Rattus norvegicus
Database: Rat Genome Database disease ontology annotations
Description: A cold-induced sweating syndrome that has material basis in compound heterozygous mutation in the CLCF1 gene on chromosome 11q13.
Identifier: DOID:0080330
Synonyms: CISS2; Crisponi/cold-induced sweating syndrome 2
Parent terms: is a cold-induced sweating syndrome
Evidence codes: ISO sequence orthology

Genes annotated directly (1):
- Clcf1 (cardiotrophin-like cytokine factor 1): ISO from OMIM
